# hsa-miR-579-5p

Organism: Homo sapiens
Source: DIANA-TarBase v9

Targets supported by HITS-CLIP (25):
ARL6IP5, BCOR, CAMSAP3, CREBBP, DPYSL5, ELMOD1, ENSG00000198211, ENSG00000286001, FOXG1, FSCN1, HTT, IP6K1, LDB2, LRP1, LTBP1, MAPK7, NDUFC2, PRICKLE2, RNF19A, SDHA, SLTM, SRGAP1, STARD13, UBQLN2, XRN2

Targets supported by HITS-CLIP, PAR-CLIP (1):
UFM1

Targets supported by PAR-CLIP (31):
- ARFGEF1 (ARF guanine nucleotide exchange factor 1)
- ASCC2 (activating signal cointegrator 1 complex subunit 2)
- CCDC102B (coiled-coil domain containing 102B)
- CNOT4 (CCR4-NOT transcription complex subunit 4)
- COX6B1 (cytochrome c oxidase subunit 6B1)
- DUSP16 (dual specificity phosphatase 16)
- FBXO30 (F-box protein 30)
- GAPDH (glyceraldehyde-3-phosphate dehydrogenase)
- GRIN2A (glutamate ionotropic receptor NMDA type subunit 2A)
- HMGN3 (high mobility group nucleosomal binding domain 3)
- KDM5B (lysine demethylase 5B)
- LILRB1 (leukocyte immunoglobulin like receptor B1)
- MCM4 (minichromosome maintenance complex component 4)
- MEX3A (mex-3 RNA binding family member A)
- MT-ND1 (mitochondrially encoded NADH dehydrogenase 1)
- MTF1 (metal regulatory transcription factor 1)
- NREP (neuronal regeneration related protein)
- PCBP2 (poly(rC) binding protein 2)
- PRMT2IP (PRMT2 interacting protein)
- PWWP2A (PWWP domain containing 2A)
- RORA (RAR related orphan receptor A)
- SMNDC1 (survival motor neuron domain containing 1)
- TCEA1 (transcription elongation factor A1)
- THUMPD3 (THUMP domain 3 tRNA guanosine methyltransferase)
- TNIK (TRAF2 and NCK interacting kinase)
- UBE2G1 (ubiquitin conjugating enzyme E2 G1)
- UBE4A (ubiquitination factor E4A)
- ZC3HC1 (zinc finger C3HC-type containing 1)
- ZNF669 (zinc finger protein 669)
- ZNF823 (zinc finger protein 823)
- ZNF883 (zinc finger protein 883)

Targets supported by qCLASH (1):
KDELR1
